inferior occipital gyrus, right, superior bank of gyrus
Homo sapiens, Harmonizome dataset Allen Brain Atlas Adult Human Brain Tissue Gene Expression Profiles

Set type: tissue
Association: gene-tissue associations by differential expression of gene across tissues
Measurement: gene expression by microarray

High expression (1434):
PARVG HSFX1 COL26A1 C19orf73 LY6D STARD10 HDDC3 DALRD3 ZNF787 OPRL1 LBX1 COASY PEX14 NT5M NPBWR2 JAG2 RTN2 ANKRD16 OCEL1 FBXW5 MCOLN1 PIN1P1 FES DAPK3 OR3A2
TRMU CYP1A1 SYP HPS6 SLC33A2 DQX1 NPAS1 FKBP8 SCYL1 MAD1L1 MIR600HG SACK1D ABHD17AP4 FBXL17 ZNF358 EGFL7 PRR4 TSLIG3C SEZ6L2 ST3GAL3 FCHSD1 MLST8 MCRIP1 CCDC124 NDUFV1
TECPR1 KATNB1 PNKD EXOSC5 THAP3 RUVBL2 STK16 MOSMO ZSCAN10 DNLZ FIZ1 SLC29A1 BICDL2 PNPLA6 LOC643085 HOXD9 SPDEF GTPBP6 IMP4 GPR61 FAM24A LCE5A CRELD1 TMEM223 PGD
ATG9A AP2S1 RNF215 RAB4B CDC42EP5 PLA2G6 VPS28 UBL4A CCM2 PELI3 REX1BD UGCG KLHL31 FETUB ATP5MF NOS2 GET3 GPR137 TMEM160 BAD LOC613038 TMEM38A PGAP3 CRHR2 GPN2
CTU2 LOC407835 RNF121 DNM1 PPP5C RELL2 ATP13A1 CSPG4P2Y EEF1A2 ZDHHC8BP TIMM17B KCNS1 SLC38A11 PSD4 FSD1 ARMC6 MAP2K2 BTBD2 HGS ERF BCKDHA HLF RAB3A DCTN1 ZBTB7A
FIBP LRP3 SMYD5 SERPINE1 NDUFS8 SBF1 ATP6V1F SMUG1 TRARG1 MYPOP ZNF436-AS1 RUSF1 DEF8 AP1B1 PPFIA3 OGFR ZNF142 MRPL54 LOC100287015 ITPA LOC642661 MON1A NRSN2 TSR3 YPEL3
IMP3 BORCS8-MEF2B SAT2 TPGS1 FAHD2B GRK6 LOC653602 IL17RC SH3GLB2 YIPF3 NAA11 ANPEP TIMM29 COX6A1 FAHD2A RNF208 TCL1A VIL1 FXYD7 MBD3 MTX1 LMF1 SCN2B PMPCA RMND5B
RHBDL1 ZNF628 COX7A1 TEKT4 MDP1 MRPL14 SNCB PSMD7 COX8A ESS2 KYAT1 PET100 MATN4 KRTAP5-6 FASTKD4 CIDEC POLRMT VCX NUMBL SGSM3 CSTPP1 BEAN1 EIF3K AIMP2 GPATCH3
ANXA6 HRH2 LOC389332 ALDOA LRRC75A PEX16 DNASE1L1 NUDT22 APEH POLR2E ACTR1B UBL7 LAGE3 GIPC1 ARL6IP4 BRK1 UQCRC1 PRADC1 MAPK8IP2 USE1 MRTO4 GALE OXLD1 UROD IGSF8
AARS1 FBXO44 THOP1 FAM86DP PIN1 SCRT1 KY KHDC1 LRRK1 GPR21 PRKAR1B NFKBIB SATB2-AS1 ATP1A4 DMAP1 OTUB1 NTHL1 TRAPPC1 IRF3 LOC388955 AP2A1 ARL2 ALOX12B PRDM11 VCX2
PSMD2 VWA5B1 SESN2 TMEM8B LONP1 MRPS18A CACNA1F UNC5A CAPNS1 ADAP1 PRELID1P1 SLC25A11 ARF5 MRPL4 STAP2 ATP6V0C PPP1R15A FZR1 AARSD1 PIGQ AVPI1 MAFB INO80B SMARCC2 TEDC2
NIT1 CIAO1 MARCHF2 GAS2L1 PDXP AIFM3 TPI1 ASPDH LCN15 CCL3L1 P2RX6P COPE PLD3 NECAB3 PTPA TMEM203 FAM209B NEURL2 BCKDK ZMAT5 PPP1R12C HAGHL PAM16 AARD CENPBD1P
SSBP3 CENPBD2P MRPL33 MCRS1 OR7C2 HAPLN3 ANTKMT RITA1 RAB40C BSG KCNC3 EMX1 E2F1 PRSS16 TUBA3C PFDN6 URM1 UBXN6 CLPTM1 TICAM1 KLC2 LOC100130856 KRT5 FBLN7 HERC6
GUCY2GP FAM228A GRK2 PDAP1 ATP6V1B1 PNMA6A CAMSAP3 CIDECP1 IRAG1-AS1 MYL5 TMEM121 RHPN1 OR8U9 LETMD1 CCDC51 ANKRD62 CCL3 RABEPK G6PD PRRT3 PNLDC1 PDE4A IMPG1 GPAA1 THEM6
GPX1P1 KRTDAP BAX RTN4R SBNO2 GEMIN7 NDUFA13 HNF4A LOC440895 ATG101 RAD51C ENTPD6 H4C13 EMILIN3 NME1 CACNB3 ATP5MJ SHROOM2 NDUFB11 HMBS MIEF2 EOLA1 OPN1LW ANKRD9 PSMG3
KRT14 FAM234B TNK2 LOC100287869 RIPOR1 GNG3 ECM1 CTSD OR52K2 ZNF517 DUSP8 LOC100287728 VPS25 KCNH4 APBB3 CHRM1 GOLGA2P7 UBXN11 MPND HNRNPUL2 HR UBR4 ECSIT CFL1P1 TACO1
NUDT18 GSK3A EMILIN1 GPR153 GRINA COX5A BID EHBP1L1 PRRC2A THYN1 RFPL3 ZNHIT3 EPN1 AMBP CDIP1 STAC2 CARS1 NDUFAF5 KLHDC9 IER5 MVD U2AF1L4 MATN1 EIF4E1B EGLN2
ZBTB17 XKRX LOC730098 ZNF668 GMPPB PGK1 NCBP2AS2 GPS1 FHIP2A AGRN PARP6 DGCR6L OPN1SW MRPS24 EFNA3 SF3A1 APH1A CHGA LINC02901 F8A1 CELA3A SCAMP3 FAIM2 CKB SELENOH
PEX11B FOSL1 NPM3 FAM89B SOWAHB CLUL1 TMEM268 LOC131055 BLOC1S3 NPLOC4 PNPLA7 TSSC4 LYNX1 FOXH1 BCAS3 UNC5B-AS1 ARFGAP1 RANGAP1 CDC37 MAP1S ARFIP2 ZBTB16 DHX30 PMM2 TCF25
MRPL24 GRIN1 PSMF1 MANBAL LOC100129138 SLC43A1 NQO2 SLURP1 PTGES2 CHCHD2P6 HIGD2A TUBG2 WDR54 SNHG15 RNF31 RAB5IF GDAP1L1 ANKRD46 NR1H2 NAA10 SCN1B USP2 KCNA2 CCR3 BLOC1S1
BORCS6 VGF DOK2 KIFC2 HOXA11 MTCP1 HES6 CNNM1 B9D2 NAT14 AKR1B10 TIMM44 ATP5MC1 EFCAB3 RCN3 FFAR3 METTL26 FBXO16 HES7 FNDC10 RALY SLX1A ACTN4 CCNO LYPLA2P1
LOC126170 WFDC2 CORO7 SHD CT55 COG8 SAP30L LIMK1 ERCC1 HCAR3 PRMT7 TMEM198 GAS2L1P2 SNF8 FARSA EVI5L PHYHIP RTEL1 SNX21 WDR24 ZNF48 SGCG FAM50A HAPLN4 TMEM59L
TOMM40 LOC100130264 TRMT1 EIF2B2 PLCXD1 NARF SLC17A9 RASD2 FAM217B TIRAP SGTA POLQ FBXW9 RNF123 SKIDA1 DCAF11 MIF RER1 POTEF RNASEK PSG7 AKR1A1 ACP2 PABPN1 ADCY1
CCDC178 DIP2C DCTN3 FCHO1 FBXL18 H1-0 INAFM1 SH2D3C WWC2-AS2 SAMD1 AMPD2 NIF3L1 RFX8 MRPL36 MRPL40 ERI3 TCOF1 OR5A1 RNF220 LOC402644 LSM4 BCL7A TINAG SUPT4H1 ZFAND2A
ABHD17AP3 PICK1 FAM13B CLTA B4GALNT1 DCTN2 ZBTB8OSP1 FBXL15 ARHGDIG ZFR2 PTGS1 GPR108 KRT86 NDUFB2 RAD23A LRRC14 GPX1 CFAP263 TRIM63 SHFL DPM2 AP1M1 LDLRAD2 CTSA STUB1
DGCR6 GPR161 DMRT3 PPP1R3F SNHG11 LOC100128775 PPP1R26 OR2T5 VWA5B2 PHOX2A COMMD4 VARS1 SLC52A1 PFKL PPP1R16A RRP1 SMIM22 CYP1B1-AS1 KRTAP3-2 GMPPA NCDN UTP4 IGFBP2 CARMIL2 POP7
FNDC4 PXMP4 PDXK MRPL12 PGP FLAD1 MATK UTS2R ABCA3 SKIC2 SPEG CAMKK1 SLC2A6 MAP4K2 MED19 TMEM132D SLC66A2 RHOV PITPNM1 TRAPPC12 DDX41 FBXO40 BOLA1 SPAG4 MEN1
ITPK1 UQCR10 KRTAP5-4 TGFBRAP1 FGF4 TWF2 ADAMTS10 ABHD8 ZNF428 BACC1 GPX4 FAM86C2P VPS16 ALKBH2 OR10Q1 LOC100130987 TMEM217 GJB5 LY6E LYSMD4 SLC29A4P1 HTRA2 CIAO3 CHTF8 NUBP2
TMEM80 MEGF8 C17orf107 EDF1 HSD11B1 SMIM24 DBNDD1 EEF2 HIC2 CRYBB2P1 PNMA5 ZGPAT LOC344967 MRM1 LOC645181 TRIM54 FGF22 CEND1 SARS1 SLC35H1 HMOX2 STRN4 HOXD11 PMM1 WDR74
NR5A2 RNF216 SLCO4A1 KCNK6 THOC5 GHDC TBL3 ATP2B3 NTMT1 MAPK13 RUSC2 MDH2 INSL5 SLC45A4 COX4I1 C1orf159 LRSAM1 COL5A1 KHDC1L PPP3CA-DT OR8B3 UCN TRPM2 PPIA DRD4
MIB2 CAB39L OR6N2 IQGAP3 TMPRSS11E SPATA31E1 NLRP3 COXFA4 CCL1 TRUB2 MKKS PHKG2 FRG1 REEP6 LOC100294391 RNF26 BBC3 TUSC2 MMP23A ANGPTL8 DBH QPCTL VSIG1 ZNF584 CCDC106
BTBD6 ANKRD34A ZFPL1 SMCO3 TOMM20P4 MVB12A OR1E2 PRDX2 SPHK1 ADH4 GSTT2 ATP13A2 TFIP11 OR1D2 LAG3 FAM168B MLF2 GPR32 AP2M1 ACAT1 ZBTB45 CHCHD10 ATP5F1B IGFBP6 C12orf57
IMPDH1 NAXE NHSL3 AAMP MTFP1 BTBD19 SLC13A2 SAMM50 LINC01260 CPSF4 CYP4F2 CD3G LINC01114 NABP2 LGI4 AFAP1 NCKIPSD BRSK2 GRIK5 BIRC7 MRPL10 RPSAP9 COA7 TUSC1 PCYT2
ZSWIM7 FSCN1 PRH2 CLN6 CA7 SHISA4 RILP AGAP3 CA1 PNMA3 NBAS USP43 WHR1 KIFC1 MRPS34 SLC37A1 HAX1 CA5BP1 GNL1 LOC729313 UQCRH ANAPC2 SCARF2 HIRA CIAPIN1
CYBC1 GPR15 EPHB4 CACNG7 CLCN4 KREMEN1 LOC100132644 ISOC2 TOMM40L MRPL38 TOMM6 ALAD IGSF23 PTPRN GMPR2 PNMA8B RASIP1 CLCN7 BBLN UBA1 TNNC2 PYCR3 GPC1 CUTA SERF1A
PDE4C BAP1 DDX51 CDCA5 NME2P1 EIF1AD GABARAPL1 PRTN3 USF1 GPRASP1 CBX7 CDKL1 DEFB130A SNX17 DHRS7B TERF2 YIPF2 MED18 POC1A CCAR2 LRRC72 SMKR1 CCNQ WDR46 INO80E
PPIAL4A SUPT5H MRPS26 ASB15 FHL3 SF3B5 TAF15 CYP4A11 H4C9 SRP68 ACTL6B ADGRL1 MRPL28 TAS2R9 CDC42EP3 NDST2 ARRDC1 MYH7B CASKIN1 OR4P4 TRIP13 MPV17L2 RPUSD1 C1QTNF6 SLC39A4
MYBPHL AGGF1 ABHD17A PPIAP31 ARPC4 INF2 FBXO10 OR2H2 COX5B MRPL18 KAZALD1 CEACAM7 TMEM177 NPM2 LOC649305 P2RX6 CHCHD5 REEP2 SH3GL1 ACOT7 ANKRD13B ATP1A1 OSCP1 ATAD3A PPL
RRM2 SMIM12 MBLAC1 FCRL2 VAC14 FBF1 P4HTM XRCC6 ZNF414 TMED6 ARHGAP32 NUDCD3 KRTAP10-2 LRRC73 RGS12 PPP2R2C SURF2 SARS2 COA1 TARS2 SLC28A1 CIZ1 TEX264 ANAPC11 MBOAT7
NR1D1 ASPM BABAM1 HSPBP1 TUBGCP2 FLOT1 PINK1 SERP2 OR5B21 NDUFA11 GFUS YPEL5 TESK1 LIPT2 RFPL1 AHSG KCNT1 DECR2 ACAD9 ASPHD1 F8 ATXN7L3B CAMK2G METTL2B PRECSIT
LOC728327 SEPTIN5 SPHK2 TSNAXIP1 KLHDC3 MARCHF11 DIPK1B INSYN1 ODAD3 PRB4 ZFTA SLC6A18 CABP1 USP27X-DT AMZ2 PLEKHM2 PIH1D1 ENDOG DGAT2 ANKRD24 STARD3 CCDC137 NDUFA9 NUDT2 ARHGAP39
PDE1B ITGA9 EHMT2 B3GAT3 ASB13 MZT2B PTPN5 AP3B2 LINC00334 LSM10 MSX1 LMTK3 SYNGR3 TEDC1 STX5 ASPNAT GAK ENSA OR2T1 PSMB3 DHRS11 DNAJC5G LOC100129478 PEF1 KLHDC2
TMEM143 NHP2 PRR7 ZDHHC11 SLC12A8 FGF18 PTTG3P GOT1 ODAD1 SPPL2B COPS7A VPS37A PSMB6 ADAM21 GFRA2 KRTAP26-1 TBCD ACSF3 BCAS4 EIF3G FRS3 ERGIC3 KCTD13 ART3 SF3A2
EXD3 EXOSC4 POU6F1 ZNF74 EXT1 ING1 VPS4A TMEM14B CACNG5 MRPL16 MOB2 DMAC2 RNF157 GRM2 LOC729680 INTS15 POP4 NDUFA7 ISLR PLEKHJ1 SEMA6B STARD5 VSTM1 ABCB9 RGS6
ADAMTS13 ARMCX5 MOGAT2 VSIG2 OR4X1 LOC100288570 ATP6AP1 ETHE1 RAB11FIP5 TMEM205 DRD3 B3GNT9 SNRNP25 PAH AFAP1-AS1 AP1S1 NEURL3 GRHL2 ICAM4 DDX28 SLAMF8 B3GNT4 GPI GGT7 PEX6
COMMD1 EIF3C CACNA1B NFIC CYC1 POP5 UBE2S HSD17B1 FGFBP1 LOC440570 PDZD4 B4GALNT2 PANK4 RCOR2 KIF23 SPTAN1 LOC727916 GSTO1 EID2 MAPK8IP3 WDR13 PRRT1 SULT1A1 NUDT6 IKBKG
FIS1 CIDEA GSDME MFSD12 WDR83OS DAGLB SLC6A17 DRG2 GET4 MALSU1 PROSER3 CTSB PXDNL ACOT8 DNAJC30 ARL4C ADCY5 MAF1 NDUFB10 COQ6 OVCA2 FAM90A12 SPATS2 XPO5 RNF214
BCAP31 VPS33B WASH2P TRAF7 RASGRP2 SCAMP5 SLC30A2 KGD4 CRIP2 NNMT MICU3 CLUH CHST2 GK3 WDR25 FUZ AMZ2P1 PTCD1 MGLL RPS19BP1 NXNL2 PGLS KCNH3 ASL PUF60
MYCN CSNK2A2 TRO MRPS18B BET1L RIPPLY1 ABCB8 CDKN2A-AS1 ATP6V0D1 OR10H1 LOC254028 FAM20C MAP3K19 NCF4 LOC643997 TAB1 FAM20A USP5 THAP4 EXTL3 LINC00294 LOC729739 UNC93B5 KCNJ9 AACS
GNB1L FDXACB1 ARHGEF2 IL12RB1 IFFO1 TIMM10 WDR45 TAF6 PPP1R16B FUT8-AS1 ADD1 C6orf136 OR2A12 TRAPPC2L CCNB2 DVL1 SMG7 NR2F6 KLHL26 R3HCC1 LZTS3 BIN3 KRTAP12-2 ALG1L1P DHX35
ZNF771 PPIAL4G BNIP3 AP1M2 RSPO1 FURIN SIRT5 VAMP2 ZSCAN12 PPP2R3C THTPA DNAJC4 SOHLH1 CALHM1 JAK3 PPRC1 BLTP2 PARP3 SLC38A7 HDAC4 CAPNS2 SERGEF EXTL1 CD177 LYRM4
LIF MYBBP1A NIBAN3 DOC2A EMC8 LOC283788 ZSCAN29 PPOX SLC39A5 ATP5F1D TRIM35 CLTB SPATA22 MAGEE1 TMEM53 PIP TOMM5 MAP7D1 IGFL4 DRC1 IL36B MAPKAPK5-AS1 LRRC20 AMPH NUDT1
SEMA7A DEPDC1B LUZP1 BRD4 NDUFA12 TSLIG1 OR8G2P SIX4 PLAGL1 LRRC23 DHX34 RRP9 SSNA1 RIMS3 VSIG4 SRM LNP1 RNASEH2B KIAA0319L ZDHHC4 PPIE NAGPA RHBDL3 VPS52 CNTNAP1
TPI1P2 NDUFS6 KCNF1 DUSP23 FAM216A CITED2 EPHX4 ZP3 EPB42 STIM2 PGBD1 MICOS13 SNX8 DBNL CFAP36 PKM GPRC5D CCHCR1 DMKN EIF6 MIR7-3HG ZNF689 CAND2 PCSK1N CHAF1A
CUX2 TENM2 WBP2 OR2M3 SLC22A10 IFNA16 IDH3G FDX2 CSKMT DIRAS1 LOC728485 HACL2 ZBTB22 DUX4L15 RP9P ATP5MC1P5 FUT7 LOC401176 HSPA12B TKFC GAST CHAF1B EVPLL ACOT4 RAC2
GABARAPL3 KIR3DL3 CCDC22 CHMP6 MED31 CYB561D2 PWP2 PAK6 UROS CUTALP ARL3 LINC00921 ZNF526 SNU13 NELL1 SLC22A9 CEP63 LOC390282 DHX37 RSPH3 LINC01588 SLC25A39 JADE2 PALM MRPS22
CLSTN3 ELOF1 IQSEC1 ZNFX1 LOC100129781 SYT3 UBE2D2 POMZP3 SPDYE3 ASH2L TCEAL8 MYEOV PFKP ZMYND19 EMC6 BRSK1 NPVF COQ4 ZNRD2 MAGED2 D2HGDH RNF24 ASMTL MFGE8 HOOK2
LGMN ARRDC1-AS1 P2RY11 KRTAP20-3 DCBLD1 SMIM1 CLDND2 GSTT1 LRFN3

Low expression (186):
DNAJB11, PPP4R1, BMPR1A, RAI14, ABHD1, IRF2, NT5C2, RIGI, GPATCH2L, SUGT1P1, SLC25A30, PCDHGB8P, FKBP14, PIK3CG, DENND2C, ARHGAP15, CLEC7A, TRDN, TRABD2B, ZNF311, NBEAL1, CMTR2, UTS2, UBA6, MIR4453HG,
CPB1, MYLK3, LCOR, P4HA1, DERL1, RSPH4A, TDRD5, HMGB3P24, CFAP47, ECM2, CD69, ARHGAP31, TASOR2, TRPC6, AVPR1A, PCDH18, FAM216B, GABPB1, NCBP1, PSG11, MAP3K1, TNIP3, DNAH9, TRIM21, ZBTB2,
SAMD9, TOP1P1, BEND4, SLC30A6, MPZL1, CDKL4, SGCE, TFDP2, USP44, VSTM5, PLA2G4E, GOLGA8IP, HOXA2, JRKL, EOMES, SYCP3, LPAR3, S100A9, LRRC3, CATSPER3, IL16, CTAGE10P, CD58, CD44, RBL2,
LOC642929, ZNF19, HLCS, SCN7A, APOBEC3F, COL1A1, FYB2, LINC02078, SNX18, CHST9, ZNF518B, IRF6, ZFAND4, AFG2A, GTF2I, ZNF788P, OSBPL11, ZKSCAN3, OSTCP2, SSR3, EXOC4, PGAP1, CETN3, C3orf52, TMEM87B,
ZNF701, C17orf67, CTR9, LOC100132240, SLC51B, ZNF443, RBM12B, ARHGEF35, SPINK6, AP3M1, LRCH2, RCVRN, SIAH1, OCLN, TTR, SMC5, KIF13A, CROT, DBX2, ASF1A, LYAR, LMAN1, PAPOLA, CDKN2AIP, AFDN,
RETN, HIBCH, SNX29, GIMAP2, ZXDA, CXorf38, PMCH, FHDC1, PIK3C2A, C10orf67, GLRA1, RNF20, LOC389831, RSU1, DNAAF1, OTP, TRAM1, NOL8, SCNN1G, RABGAP1L, TAB2, SHH, ADIPOR1, BIRC2, GALNT3,
GJB2, KLF7, BATF, BANK1, THSD7B, NANOGP1, CNOT4, CLCC1, CNTRL, AURKC, CYP2C8, PDCD4, RNF32, ACP4, MORC4, SCML4, CHUK, POLA1, ANKRD36BP1, UBR2, CYP4F11, PELI2, LPP, TRIM24, PRKD3,
TRIM38, DNTTIP2, CLK1, LAPTM4A, GOT1L1, DDX52, KL, TFPI2, TRAPPC3L, NRK, PDIA3P1
